Organism: Homo sapiens
Source: GTRD 20.06 (part 4 of 5)
Method: at least one ChIP-seq meta-cluster of the factor in the promoter, -1000 to +100 bp from the transcription start site

Bound genes, continued:
MNMIP1, MNS1, MNT, MNX1, MOAP1, MOB1A, MOB3A, MOB3B, MOB4, MOCOS, MOCS2, MOCS2-DT, MOGS, MOK, MON1A, MON2, MORC3, MORC4, MORF4L2, MORN1, MORN2, MORN4, MORN5, MOSPD1, MOSPD2,
MOSPD3, MOXD1, MPC1, MPC2, MPDU1, MPDU1-AS1, MPHOSPH8, MPHOSPH9, MPI, MPLKIP, MPND, MPP1, MPP2, MPP3, MPRIP, MPST, MPV17L2, MPZL1, MPZL3, MR1, MRAS, MRC2, MRFAP1, MRFAP1L1, MRFAP1L2,
MRI1, MRM1, MRM2, MRM3, MRNIP, MRNIP-DT, MRO, MROH1, MROH8, MRPL1, MRPL10, MRPL11, MRPL12, MRPL14, MRPL15, MRPL16, MRPL17, MRPL18, MRPL19, MRPL2, MRPL20, MRPL20-AS1, MRPL21, MRPL22, MRPL24,
MRPL3, MRPL30, MRPL32, MRPL33, MRPL34, MRPL35, MRPL37, MRPL39, MRPL4, MRPL40, MRPL41, MRPL42, MRPL43, MRPL44, MRPL45, MRPL46, MRPL47, MRPL48, MRPL49, MRPL50, MRPL51, MRPL53, MRPL54, MRPL55, MRPL58,
MRPL9, MRPS10, MRPS11, MRPS12, MRPS14, MRPS15, MRPS16, MRPS17, MRPS18A, MRPS18B, MRPS2, MRPS21, MRPS22, MRPS24, MRPS26, MRPS27, MRPS28, MRPS30, MRPS30-DT, MRPS31, MRPS31P5, MRPS33, MRPS34, MRPS35, MRPS5,
MRPS6, MRPS7, MRPS9, MRTFA, MRTFB, MRTO4, MSANTD2-AS1, MSANTD4, MSH2, MSH3, MSH5, MSH5-SAPCD1, MSH6, MSL1, MSL2, MSL3, MSL3P1, MSLNL, MSMO1, MSMP, MSN, MSRA, MSRB1, MSRB2, MSTO1,
MSX1, MT-RNR2, MT-TP, MT-TV, MTA2, MTA3, MTAP, MTARC2, MTCH1, MTCH2, MTCL1, MTCL2, MTCO3P12, MTCP1, MTDH, MTERF1, MTERF2, MTERF4, MTF1, MTF2, MTFMT, MTFR1, MTFR1L, MTFR2, MTG1,
MTHFD1, MTHFD1L, MTHFD2, MTHFD2L, MTHFR, MTHFS, MTHFSD, MTIF2, MTLN, MTM1, MTMR1, MTMR14, MTMR2, MTMR3, MTMR4, MTMR7, MTMR8, MTMR9, MTNAP1, MTNR1B, MTO1, MTOR, MTPN, MTR, MTRES1,
MTREX, MTRF1, MTRF1L, MTRFR, MTRR, MTSS2, MTTP, MTUS1, MTUS2, MTX1, MTX3, MUC1, MUC12-AS1, MUCL1, MUL1, MUS81, MVB12A, MVD, MVK, MXD1, MXD4, MXI1, MXRA8, MYADM, MYB,
MYBBP1A, MYBL1, MYBPC1, MYBPC2, MYC, MYCBP, MYCBP2, MYDGF, MYEF2, MYEOV, MYG1, MYH10, MYH14, MYH9, MYH9-DT, MYL11, MYL12-AS1, MYL12A, MYL12B, MYL5, MYL6, MYL6B, MYL6B-AS1, MYLIP, MYO10,
MYO15B, MYO18A, MYO19, MYO1A, MYO1B, MYO1B-AS1, MYO1C, MYO1D, MYO1E, MYO3A, MYO5A, MYO5B, MYO5C, MYO7A, MYO9A, MYOCD, MYOM2, MYOM3, MYRIP, MYSM1, MYT1L, MZT2A, MZT2B, N4BP1, N4BP2L2,
N4BP3, NAA10, NAA15, NAA16, NAA20, NAA25, NAA30, NAA35, NAA38, NAA40, NAA50, NAA60, NAA80, NAALAD2, NAB1, NABP1, NABP2, NACA, NACAD, NAE1, NAF1, NAGK, NAGPA, NAIF1, NALF1,
NALT1, NANOS1, NANS, NAP1L1, NAP1L2, NAPA, NAPB, NAPEPLD, NAPG, NAPRT, NARF, NARF-AS2, NARS1, NARS2, NASP, NAT1, NAT10, NAT9, NAV1, NAV2, NAXD, NAXD-AS1, NBAS, NBDY, NBEA,
NBEAL1, NBEAL2, NBN, NBPF1, NBPF11, NBPF12, NBPF14, NBPF15, NBPF19, NBPF25P, NBPF3, NBR1, NBR2, NCAM1, NCAM1-AS2, NCAPD2, NCAPG2, NCAPH, NCAPH2, NCBP1, NCBP2, NCBP2AS2, NCBP2L, NCBP3, NCCRP1,
NCDN, NCK1, NCK1-DT, NCKAP1, NCKAP1L, NCKAP5-AS2, NCKAP5L, NCOA1, NCOA2, NCOA3, NCOA4, NCOA5, NCOA7, NCOR1, NCOR2, NCR3LG1, NCSTN, NDC1, NDC80, NDE1, NDEL1, NDFIP2, NDFIP2-AS1, NDOR1, NDRG2,
NDRG3, NDRG4, NDST1, NDST3, NDST4, NDUFA11, NDUFA12, NDUFA13, NDUFA2, NDUFA3, NDUFA6, NDUFA6-DT, NDUFA7, NDUFA8, NDUFA9, NDUFAB1, NDUFAF1, NDUFAF2, NDUFAF3, NDUFAF5, NDUFAF6, NDUFAF7, NDUFAF8, NDUFB1, NDUFB10,
NDUFB11, NDUFB2-AS1, NDUFB3, NDUFB4, NDUFB5, NDUFB6, NDUFB7, NDUFB8, NDUFB9, NDUFC1, NDUFC2, NDUFC2-KCTD14, NDUFS2, NDUFS3, NDUFS4, NDUFS5, NDUFS7, NDUFS8, NDUFV1, NDUFV1-DT, NDUFV3, NEAT1, NECAB3, NECAP1, NECAP2,
NECTIN1, NECTIN2, NECTIN3, NEDD4, NEDD4L, NEGR1, NEIL1, NEIL2, NEK1, NEK10, NEK11, NEK2, NEK2-DT, NEK4, NEK7, NEK9, NELFA, NELFE, NEMP1, NEMP2, NEMP2-DT, NENF, NEO1, NEPRO-AS1, NES,
NET1, NETO2, NEU1, NEU3, NEUID, NEURL1B, NEURL2, NEURL4, NEUROD1, NEUROD2, NEUROD4, NEUROG1, NEUROG2-AS1, NEXN, NF1, NF2, NFAT5, NFATC2IP, NFATC3, NFATC4, NFE2L1, NFE2L1-DT, NFE2L2, NFIB, NFIC,
NFKB1, NFKB2, NFKBIB, NFKBIL1, NFKBIZ, NFRKB, NFS1, NFX1, NFXL1, NFYA, NFYB, NFYC, NGDN, NGEF, NGLY1, NGRN, NHEJ1, NHERF1, NHLRC2, NHLRC4, NHP2, NHSL1, NHSL2, NIBAN1, NID2,
NIF3L1, NIFK-AS1, NIM1K, NIN, NIP7, NIPA1, NIPAL1, NIPAL3, NIPSNAP1, NIPSNAP2, NIT1, NIT2, NKAIN1, NKAIN2, NKAIN4, NKAP, NKAPP1, NKILA, NKIRAS1, NKIRAS2, NKTR, NKX2-1, NKX2-2, NKX3-2, NKX6-1,
NLE1, NLGN1, NLGN2, NLK, NLN, NLRC5, NLRP1, NLRP6, NLRX1, NMB, NME1, NME1-NME2, NME2, NME5, NME6, NME7, NME9, NMNAT1, NMRAL1, NMRK1, NMT1, NMT2, NMUR1, NOB1, NOC3L,
NOC4L, NOCT, NOD1, NOG, NOL10, NOL11, NOL12, NOL3, NOL4, NOL4L, NOL7, NOL8, NOL9, NOM1, NOMO1, NOMO2, NOMO3, NONO, NOP10, NOP14, NOP16, NOP2, NOP53, NOP56, NOPCHAP1,
NOS1AP, NOSIP, NOTCH1, NOTCH2, NOTCH2NLA, NOTUM, NOVA1, NOVA1-DT, NOVA2, NOXA1, NPAS2, NPC1, NPC2, NPDC1, NPEPPS, NPHP1, NPHP4, NPHS1, NPIPB2, NPL, NPLOC4, NPM1, NPR1, NPRL2, NPRL3,
NPTN, NPTX2, NPW, NQO1, NQO1-DT, NQO2, NR1D1, NR1D2, NR1H2, NR1H3, NR2C1, NR2C2, NR2C2AP, NR2E1, NR2F1, NR2F1-AS1, NR2F2, NR3C1, NR3C2, NR4A1, NR4A2, NRAV, NRBF2, NRBP1, NRBP2,
NRCAM, NRDE2, NREP, NRF1, NRG1, NRG2, NRGN, NRIP1, NRIP3-DT, NRL, NRM, NRN1L, NRP1, NRP2, NRSN2, NRSN2-AS1, NRXN1, NRXN2, NRXN3, NSA2, NSD3, NSDHL, NSFL1C, NSG1, NSG2,
NSL1, NSMAF, NSMCE1, NSMCE1-DT, NSMCE2, NSMCE4A, NSMF, NSRP1, NSUN2, NSUN3, NSUN4, NSUN5, NT5C, NT5C3A, NT5C3B, NT5DC2, NT5DC3, NT5M, NTAN1, NTAQ1, NTF3, NTF4, NTHL1, NTMT1, NTN3,
NTN4, NTNG1, NTNG2, NTPCR, NTRK1, NTS, NUAK2, NUB1, NUBP1, NUBP2, NUBPL, NUCB1, NUCB2, NUCKS1, NUDCD1, NUDCD2, NUDCD3, NUDT1, NUDT10, NUDT11, NUDT13, NUDT15, NUDT16, NUDT16-DT, NUDT16L1,
NUDT18, NUDT19, NUDT2, NUDT21, NUDT22, NUDT3, NUDT5, NUDT6, NUDT8, NUDT9, NUF2, NUFIP1, NUFIP2, NUMA1, NUMBL, NUP107, NUP133, NUP153, NUP155, NUP160, NUP188, NUP214, NUP35, NUP37, NUP42,
NUP43, NUP54, NUP58, NUP62, NUP88, NUP93, NUP93-DT, NUP98, NUPR1, NUS1, NUSAP1, NUTF2, NUTM1, NUTM2A-AS1, NUTM2B-AS1, NVL, NXF1, NXPE3, NXPH3, NXT1, NYAP1, OAF, OARD1, OAZ1, OAZ3,
OBI1-AS1, OBSCN-AS1, OBSL1, OCEL1, OCIAD1, OCLN, OCRL, ODAD1, ODAD3, ODAD4, ODF2, OGA, OGDH, OGFOD1, OGFOD2, OGFOD3, OGFR, OGG1, OGT, OIP5, OIP5-AS1, OLA1, OLFM2, OLIG1, OLIG2,
OLMALINC, OMA1, ONECUT2, OPA1, OPN3, OPRL1, OPTN, OR2M5, ORAI1, ORAI3, ORC1, ORC2, ORC3, ORC4, ORMDL2, ORMDL3, OS9, OSBP, OSBP2, OSBPL10, OSBPL11, OSBPL1A, OSBPL3, OSBPL5, OSBPL6,
OSBPL7, OSBPL8, OSBPL9, OSCAR, OSCP1, OSGEP, OSGEPL1, OSGEPL1-AS1, OSGIN1, OSGIN2, OSMR, OST4, OSTC, OSTF1, OSTM1, OTOG, OTUB1, OTUB2, OTUD1, OTUD3, OTUD4, OTUD5, OTULIN, OTULIN-DT, OTX1,
OVCA2, OVOL2, OVOS2P, OXA1L, OXA1L-DT, OXCT1, OXGR1, OXLD1, OXR1, OXSM, OXSR1, P2RX4, P2RX5, P2RX6, P3H1, P3H3, P3H4, P4HA1, P4HA2, P4HB, PA2G4, PAAF1, PABIR1, PABIR2, PABIR3,
PABPC1, PABPC4, PABPN1, PACC1, PACRGL, PACS1, PACS2, PACSIN1, PACSIN2, PADI1, PAF1, PAFAH1B1, PAFAH1B2, PAFAH1B3, PAFAH2, PAGR1, PAIP1, PAIP2B, PAK1, PAK1IP1, PAK4, PAK5, PALB2, PALD1, PALLD,
PALM3, PALS1, PALS2, PAM, PAM16, PAMR1, PAN2, PAN3, PANK1, PANK1-AS1, PANK2, PANK3, PANK4, PAPOLA, PAPSS1, PAPSS2, PAQR4, PAQR8, PAQR9, PAQR9-AS1, PARD3B, PARD6A, PARG, PARGP1, PARK7,
PARL, PARN, PARP1, PARP11, PARP12, PARP6, PARP8, PARPBP, PARS2, PARVA, PARVB, PASK, PATL1, PATL1-DT, PATL2, PATZ1, PAWR, PAWRP1, PAX3, PAX6, PAX9, PAXBP1, PAXBP1-AS1, PBDC1, PBK,
PBLD, PBRM1, PBX1, PBX2, PBX3, PBXIP1, PC, PCAT19, PCBP1, PCBP1-AS1, PCBP2, PCBP3, PCCA, PCCB, PCDH18, PCDH7, PCDH8, PCDH9, PCDHAC1, PCDHAC2, PCDHB2, PCDHGC3, PCED1A, PCED1B, PCF11,
PCGF1, PCGF3-AS1, PCGF5, PCID2, PCIF1, PCK2, PCLAF, PCM1, PCMT1, PCMTD1, PCMTD2, PCNA, PCNP, PCNX1, PCNX2, PCNX3, PCOLCE, PCOLCE2, PCP4L1, PCSK1, PCSK4, PCSK5, PCSK6, PCSK6-AS1, PCSK7,
PCYOX1, PCYOX1L, PCYT1A, PDAP1, PDCD10, PDCD11, PDCD2, PDCD2L, PDCD4, PDCD5, PDCD6, PDCD6IP, PDCD6IPP2, PDCL, PDCL3, PDE11A, PDE1B, PDE2A, PDE3A, PDE4A, PDE4B, PDE4C, PDE4D, PDE4DIP, PDE4DIPP6,
PDE5A, PDE6D, PDE7A, PDE7B, PDE8A, PDE8B, PDF, PDGFA, PDGFA-DT, PDGFB, PDGFC, PDGFD, PDHB, PDHX, PDIA4, PDIA5, PDIA6, PDIK1L, PDK2, PDK3, PDK4, PDLIM2, PDLIM5, PDP1, PDP2,
PDPK1, PDPN, PDPR2P, PDRG1, PDS5A, PDS5B, PDSS1, PDX1, PDXDC1, PDXDC2P, PDXDC2P-NPIPB14P, PDXK, PDXP, PDXP-DT, PDZD11, PDZD2, PDZD7, PDZD8, PDZRN3, PEA15, PEAK1, PEDS1, PEDS1-UBE2V1, PELI3, PELO-AS1,
PELP1, PELP1-DT, PEMT, PER1, PER2, PER3, PES1, PET100, PET117, PEX1, PEX10, PEX11B, PEX11G, PEX12, PEX13, PEX14, PEX16, PEX19, PEX2, PEX26, PEX3, PEX5, PEX6, PFAS, PFDN2,
PFDN5, PFDN6, PFKFB2, PFKFB3, PFKFB3-AS1, PFKFB4, PFKL, PFKM, PFKP, PFN1, PFN2, PFN4, PGAM1, PGAM5, PGAP1, PGAP2, PGBD1, PGBD2, PGBD4, PGBD5, PGBDF, PGCKA1, PGD, PGK1, PGLS,
PGLS-DT, PGM2, PGM5P2, PGP, PGPEP1, PGRMC1, PGRMC2, PGS1, PHACTR3, PHACTR4, PHAF1, PHAX, PHB1, PHB2, PHC1, PHC2, PHC3, PHETA1, PHF1, PHF10, PHF12, PHF13, PHF19, PHF20, PHF20L1,
PHF21A, PHF21B, PHF23, PHF3, PHF6, PHF7, PHF8, PHGDH, PHIP, PHKA1, PHKB, PHKG2, PHLDB1, PHLDB2, PHLDB3, PHLPP2, PHOSPHO1, PHOSPHO2, PHPT1, PHRF1, PHTF2, PHYH, PHYHIP, PI4K2A, PI4K2B,
PI4KA, PI4KB, PIANP, PIAS1, PIAS2, PIAS3, PIAS4, PIBF1, PICALM, PICART1, PICK1, PIDD1, PIERCE1, PIERCE2, PIEZO1, PIEZO2, PIF1, PIGA, PIGB, PIGBOS1, PIGC, PIGF, PIGG, PIGK, PIGL,
PIGM, PIGN, PIGO, PIGO-AS1, PIGP, PIGQ, PIGS, PIGT, PIGU, PIGV, PIK3AP1, PIK3C3, PIK3CA, PIK3CA-DT, PIK3CB, PIK3CD, PIK3CD-AS2, PIK3IP1, PIK3R1, PIK3R2, PIK3R3, PIK3R4, PIKFYVE, PIM1, PIM2,
PIM3, PIMREG, PIN1, PIN1-DT, PIN4, PINK1, PINX1, PIP4K2B, PIP4P1, PIP4P2, PIP5K1A, PIP5KL1, PIPOX, PIR, PISD, PITHD1, PITPNA-AS1, PITPNB, PITPNC1, PITPNM1, PITRM1, PITX1, PITX2, PIWIL2, PJA1,
PJA2, PKD1, PKD1L2, PKD1P6, PKD2, PKD2L2, PKDCC, PKIA, PKIB, PKIG, PKM, PKMYT1, PKN1, PKN3, PKNOX1, PKNOX2, PKNOX2-DT, PKP2, PLA2G15, PLA2G3, PLA2G4C, PLA2G4E-AS1, PLA2G6, PLAA, PLAAT3,
PLAC8, PLAG1, PLAGL2, PLAT, PLAUR, PLCB2, PLCB4, PLCD3, PLCE1, PLCG1, PLCH1, PLCL1, PLCXD1, PLCXD2, PLD3, PLD5, PLEC, PLEKHA1, PLEKHA3, PLEKHA4, PLEKHA5, PLEKHA6, PLEKHA8, PLEKHA8P1, PLEKHB1,
PLEKHB2, PLEKHF1, PLEKHF2, PLEKHG1, PLEKHG2, PLEKHG4, PLEKHG4B, PLEKHG5, PLEKHH1, PLEKHH2, PLEKHH3, PLEKHJ1, PLEKHM1, PLEKHM3, PLEKHO2, PLGRKT, PLIN3, PLK1, PLLP, PLOD1, PLOD3, PLP2, PLPBP, PLPP3, PLPP5,
PLPP6, PLRG1, PLS1, PLS3, PLSCR3, PLSCR4, PLTP, PLXDC1, PLXDC2, PLXNA2, PLXNA4, PLXNB1, PLXNB2, PLXNB3, PLXNC1, PLXND1, PM20D2, PMEL, PMEPA1, PMF1, PMF1-BGLAP, PML, PMM1, PMP22, PMPCA,
PMPCB, PMS2, PMS2CL, PMS2P3, PMS2P4, PMVK, PNKD, PNKP, PNMA2, PNMT, PNN, PNP, PNPLA3, PNPLA6, PNPLA7, PNPLA8, PNPO, PNPT1, PNRC1, PNRC1-DT, PNRC2, POC1A, POC1B-GALNT4, PODNL1, PODXL,
POFUT1, POFUT2, POFUT4, POGK, POGLUT1, POGLUT3, POGZ, POLA2, POLB, POLD1, POLD2, POLD3, POLD4, POLDIP2, POLE, POLE3, POLE4, POLG, POLG-DT, POLG2, POLH, POLI, POLK, POLL, POLM,
POLQ, POLR1A, POLR1C, POLR1G, POLR1H, POLR1HASP, POLR2B, POLR2C, POLR2D, POLR2E, POLR2F, POLR2H, POLR2I, POLR2J, POLR2J3-UPK3BL2, POLR2J4, POLR2K, POLR2M, POLR3A, POLR3B, POLR3C, POLR3D, POLR3E, POLR3F, POLR3G,
POLR3GL, POLR3H, POLR3K, POLRMT, POM121, POM121C, POMGNT1, POMGNT2, POMP, POMT1, POMT2, PON2, POP1, POP4, POP5, POP7, POPDC1, POPDC1-AS1, POR, PORCN, PORCN-DT, POT1, POU2F2, POU3F1, POU3F2,
POU4F2, POU6F2, PPA1, PPAN, PPAN-P2RY11, PPARD, PPARGC1A, PPARGC1B, PPAT, PPCDC, PPCS, PPFIA1, PPFIA2, PPFIA3, PPFIBP1, PPHLN1, PPIA, PPIB, PPIC, PPID, PPIE, PPIEL, PPIF, PPIG, PPIH,
PPIL1, PPIL3, PPIL4, PPIL6, PPIP5K2, PPM1A, PPM1B, PPM1D, PPM1E, PPM1F, PPM1G, PPM1H, PPM1K, PPM1K-DT, PPM1L, PPM1N, PPOX, PPP1CA, PPP1CB, PPP1CC, PPP1R10, PPP1R11, PPP1R12A, PPP1R12A-AS1, PPP1R12B,
PPP1R12C, PPP1R13L, PPP1R14B, PPP1R14B-AS1, PPP1R14C, PPP1R15B, PPP1R16A, PPP1R2, PPP1R21, PPP1R26-AS1, PPP1R37, PPP1R3B, PPP1R3D, PPP1R3E, PPP1R3F, PPP1R7, PPP1R8, PPP1R9B, PPP2CA, PPP2CB, PPP2R1A, PPP2R1B, PPP2R2A, PPP2R2C, PPP2R2D,
PPP2R3A, PPP2R3B, PPP2R3C, PPP2R5A, PPP2R5B, PPP2R5C, PPP2R5D, PPP3CA, PPP3CA-DT, PPP3CB, PPP3CB-AS1, PPP4C, PPP4R1, PPP4R2, PPP4R3A, PPP4R3B, PPP4R3B-DT, PPP4R4, PPP5C, PPP5D1P, PPP6C, PPP6R1, PPP6R3, PPT2, PPT2-EGFL8,
PPTC7, PQBP1, PRADC1, PRAF2, PRANCR, PRC1, PRCP, PRDM1, PRDM10, PRDM10-DT, PRDM11, PRDM15, PRDM16, PRDM16-DT, PRDM4, PRDM6-AS1, PRDM8, PRDX1, PRDX2, PRDX3, PRDX5, PRDX6, PREB, PRELID1, PRELID2,
PREPL, PREX1, PRH1, PRH1-PRR4, PRICKLE1, PRIM1, PRIM2, PRIMA1, PRIMPOL, PRKAA1, PRKAB1, PRKAB2, PRKACA, PRKACB, PRKAG2, PRKAR2B, PRKCA, PRKCB, PRKCE, PRKCH, PRKCI, PRKCQ, PRKCQ-AS1, PRKCSH, PRKCZ,
PRKD3, PRKD3-DT, PRKDC, PRKG1, PRKRIP1, PRMT1, PRMT2, PRMT2IP, PRMT6, PRMT7, PRMT9, PROC, PROCA1, PROCR, PROK2, PRORP, PRORSD1P, PROSER2, PROSER3, PROX1, PROX1-AS1, PRP4K, PRPF18, PRPF19, PRPF3,
PRPF31, PRPF38A, PRPF38B, PRPF39, PRPF39-DT, PRPF4, PRPF40A, PRPF40B, PRPF6, PRPF8, PRPS2, PRPSAP1, PRPSAP2, PRR11, PRR13, PRR14, PRR14L, PRR15, PRR16, PRR3, PRR36, PRR4, PRR5L, PRRC1, PRRC2A,
PRRC2C, PRRG2, PRRT1, PRRT2, PRRT3-AS1, PRSS12, PRSS16, PRSS27, PRSS35, PRSS36, PRTG, PRUNE1, PRUNE2, PRXL2B, PSAT1, PSCA, PSD, PSD2, PSD3, PSEN1, PSEN2, PSENEN, PSKH1, PSMA1, PSMA2,
PSMA3, PSMA3-AS1, PSMA4, PSMA5, PSMA6, PSMA7, PSMB1, PSMB3, PSMB4, PSMB5, PSMB6, PSMB7, PSMB8, PSMB9, PSMC1, PSMC2, PSMC3, PSMC3IP, PSMC4, PSMC5, PSMD1, PSMD10, PSMD11, PSMD12, PSMD13,
PSMD14, PSMD14-DT, PSMD2, PSMD3, PSMD4, PSMD6, PSMD7, PSMD7-DT, PSMD8, PSME1, PSME2, PSME3, PSME3IP1, PSME4, PSMF1, PSMG1, PSMG2, PSMG3, PSMG3-AS1, PSMG4, PSPC1, PSPH, PSRC1, PSTK, PSTPIP2,
PTBP1, PTBP2, PTCD1, PTCD2, PTCD3, PTCH1, PTDSS2, PTEN, PTER, PTGER1, PTGER4, PTGES3, PTGES3L, PTGES3L-AARSD1, PTGFRN, PTGR2, PTGR3, PTGS2, PTHLH, PTK2, PTK2B, PTK6, PTK7, PTMA, PTMS,
PTOV1, PTOV1-AS1, PTP4A1, PTP4A2, PTPA, PTPDC1, PTPN1, PTPN11, PTPN12, PTPN13, PTPN14, PTPN21, PTPN23-DT, PTPN4, PTPN9, PTPRB, PTPRD, PTPRD-AS1, PTPRD-DT, PTPRF, PTPRG, PTPRG-AS1, PTPRH, PTPRM, PTPRS,
PTRH1, PTRH2, PTRHD1, PTS, PTTG1, PTTG1IP, PUF60, PUM1, PUM2, PUM3, PURA, PURB, PURG, PURPL, PUS1, PUS10, PUS3, PUS7L, PVR, PVT1, PWP1, PWWP2A, PWWP3A, PXDC1, PXK,
PXMP2, PXMP4, PXN-AS1, PXT1, PYCR2, PYCR3, PYGB, PYGL, PYGO1, PYM1, PYROXD1, PYURF, QARS1, QDPR, QKI, QNG1, QPCTL, QRFP, QRFPR, QRSL1, QSER1, QSOX1, QTGAL, QTRT1, QTRT2,
R3HCC1, R3HCC1L, R3HDM1, R3HDM2, R3HDM2-DT, RAB10, RAB11A, RAB11B, RAB11B-AS1, RAB11FIP3, RAB11FIP4, RAB11FIP5, RAB12, RAB14, RAB18, RAB1A, RAB1B, RAB21, RAB22A, RAB23, RAB24, RAB26, RAB27A, RAB27B, RAB28,
RAB29, RAB2B, RAB30, RAB30-DT, RAB31, RAB33A, RAB33B, RAB33B-AS1, RAB34, RAB35, RAB35-AS1, RAB39A, RAB39B, RAB3A, RAB3B, RAB3C, RAB3D, RAB3IP, RAB3IP-DT, RAB40B, RAB40C, RAB43, RAB4A, RAB4A-AS1, RAB4B,
RAB5A, RAB5B, RAB5C, RAB5IF, RAB6A, RAB6B, RAB6C, RAB7A, RAB8A, RAB8B, RAB9A, RABAC1, RABEP1, RABEP2, RABEPK, RABGAP1, RABGAP1L, RABGAP1L-DT, RABGEF1, RABGGTA, RABIF, RABL2B, RABL3, RABL6, RAC1,
RAC3, RACGAP1, RAD1, RAD17, RAD18, RAD21, RAD21L1, RAD23A, RAD23B, RAD50, RAD51, RAD51-AS1, RAD51AP2, RAD51C, RAD51D, RAD52, RAD54B, RAD54L, RAD9A, RAD9B, RADX, RAE1, RAET1K, RAF1, RAG1,
RAG2, RAI14, RALA, RALB, RALBP1, RALGAPA1, RALGAPA2, RALGAPB, RALGDS, RALGPS1, RALGPS2, RALY, RALYL, RAN, RANBP1, RANBP2, RANBP6, RANBP9, RANGAP1, RAP1A, RAP1B, RAP1GAP2, RAP1GDS1, RAP2A, RAP2B,
RAPGEF5, RAPH1, RARA, RARG, RARS1, RARS2, RASA1, RASA3, RASA4, RASAL2, RASD1, RASEF, RASGEF1B, RASGRP1, RASGRP4, RASL10B, RASSF10, RASSF4, RASSF5, RASSF8-AS1, RAVER1, RAVER2, RB1, RB1-DT, RBAK,
RBAK-RBAKDN, RBBP4, RBBP5, RBBP6, RBBP7, RBBP9, RBFA, RBFOX2, RBFOX3, RBIS, RBKS, RBL1, RBL2, RBM10, RBM12, RBM14, RBM14-RBM4, RBM15, RBM17, RBM20, RBM22, RBM23, RBM24, RBM27, RBM27-POU4F3,
RBM28, RBM3, RBM33, RBM33-DT, RBM34, RBM39, RBM4, RBM42, RBM43, RBM45, RBM48, RBM4B, RBM5, RBM6, RBM7, RBM8A, RBMS2, RBMS3, RBMS3-AS3, RBMXL1, RBPJ, RBSN, RBX1, RC3H1, RC3H1-DT,
RC3H2, RCAN1, RCAN2, RCAN2-DT, RCAN3, RCBTB2, RCC1L, RCC2, RCCD1, RCHY1, RCL1, RCN1, RCN2, RCOR1, RCOR2, RCOR3, RDH10, RDH10-AS1, RDH11, RDH13, RDH14, RDM1, RDM1P5, RDX, RECK,
RECQL4, RECQL5, REEP2, REEP3, REEP4, REEP5, REEP6, REL, REL-DT, RELB, RELCH, RELL1, RELL2, REPIN1, REPS1, REPS2, RER1, RERE, RERG, RESF1, RETREG2, RETREG3, RETSAT, REV3L, REX1BD,
REXO1, REXO2, REXO4, REXO5, RFC1, RFC2, RFC3, RFC5, RFESD, RFFL, RFK, RFNG, RFT1, RFWD3, RFX2, RFX3, RFX5, RFX5-AS1, RFX7, RFXANK, RGCC, RGL1, RGL2, RGMA, RGMB,
RGMB-AS1, RGPD8, RGS10, RGS12, RGS14, RGS16, RGS19, RGS20, RGS3, RGS4, RGS5, RGS7, RGS9, RGS9BP, RHBDD2, RHBDD3, RHBDF2, RHCE, RHEB, RHNO1, RHOA, RHOB, RHOBTB2, RHOBTB2-AS1, RHOBTB3,
RHOC, RHOD, RHOF, RHOG, RHOT1, RHOT2, RHOU, RHOV, RHPN1, RHPN1-AS1, RHPN2, RIBC1, RIC8A, RIC8B, RICTOR, RIDA, RIF1, RILP, RILPL1, RILPL2, RIMKLA, RIMKLB, RIMOC1, RIMS1, RIMS2,
RIMS3, RING1, RINL, RINT1, RIOK2, RIOK3, RIOX2, RIPOR1, RIPPLY2, RIT1, RITA1, RLIG1, RLIM, RLN2, RMC1, RMDN1, RMDN2, RMDN3, RMI1, RMI2, RMND1, RMND5A, RMP64, RMRP, RN7SKP110,
RN7SKP114, RN7SKP155, RN7SKP175, RN7SKP276, RN7SL1, RN7SL2, RN7SL337P, RN7SL346P, RN7SL36P, RN7SL446P, RN7SL521P, RN7SL688P, RN7SL774P, RN7SL78P, RN7SL832P, RN7SL842P, RN7SL851P, RNA5S12, RNA5SP101, RNA5SP21, RNA5SP222, RNA5SP497, RNASEH2C, RND1, RND2,
RND3, RNF10, RNF11, RNF111, RNF113A, RNF114, RNF115, RNF121, RNF122, RNF13, RNF130, RNF135, RNF138, RNF139, RNF139-DT, RNF14, RNF144B, RNF145, RNF146, RNF149, RNF150, RNF157, RNF166, RNF167, RNF168,
RNF169, RNF170, RNF181, RNF182, RNF185, RNF19A, RNF19B, RNF2, RNF207, RNF213, RNF213-AS1, RNF214, RNF215, RNF216, RNF216P1, RNF220, RNF225, RNF227, RNF24, RNF25, RNF26, RNF31, RNF38, RNF4, RNF41,
RNF43, RNF44, RNF5, RNF7, RNF8, RNFT1-DT, RNFT2, RNGTT, RNPC3, RNPC3-DT, RNPEP, RNU1-155P, RNU1-19P, RNU1-5P, RNU1-6P, RNU2-17P, RNU2-2, RNU2-63P, RNU4-2, RNU4-63P, RNU5A-1, RNU5E-6P, RNU5F-1, RNU6-1, RNU6-1196P,
RNU6-122P, RNU6-1276P, RNU6-2, RNU6-363P, RNU6-366P, RNU6-483P, RNU6-494P, RNU6-518P, RNU6-554P, RNU6-7, RNU6-786P, RNU6-821P, RNU6-9, RNU6-951P, RNU6ATAC, RNU7-194P, RNU7-27P, RNVU1-1, RNVU1-14, RNVU1-15, RNVU1-2, RNVU1-22, RNVU1-23, RNVU1-27, RNVU1-2A,
RNVU1-3, RNVU1-31, RNVU1-4, RNVU1-6, RNY1, RNY3, RNY4, RO60, ROBO1, ROBO2, ROBO3, ROCK1, ROCK2, ROGDI, ROM1, ROPN1, ROPN1L, ROR1, ROR2, RORA, RORA-AS1, ROSSALIND, RPA2, RPAIN, RPAP2,
RPAP3, RPE, RPF1, RPF2, RPGR, RPGRIP1, RPGRIP1L, RPH3AL, RPL10, RPL10A, RPL11, RPL12, RPL13, RPL13A, RPL15, RPL18, RPL18A, RPL19, RPL21, RPL21P122, RPL22, RPL23, RPL23A, RPL23AP79, RPL23AP82,
RPL26, RPL26L1, RPL26L1-AS1, RPL27, RPL27A, RPL29, RPL3, RPL31, RPL32, RPL32P27, RPL32P3, RPL35, RPL36, RPL36A, RPL36A-HNRNPH2, RPL36AL, RPL37, RPL37A, RPL37A-DT, RPL38, RPL39, RPL39L, RPL4, RPL41, RPL5,
RPL6, RPL7, RPL7L1, RPL8, RPLP0, RPLP0P2, RPLP1, RPN1, RPN2, RPP14, RPP21, RPP25L, RPP30, RPP38, RPP38-DT, RPRD1A, RPRD1B, RPRD2, RPRM, RPS11, RPS12, RPS13, RPS13P4, RPS14, RPS15,
RPS15A, RPS16, RPS17, RPS18, RPS19, RPS19BP1, RPS20, RPS23, RPS24, RPS25, RPS26, RPS27A, RPS27L, RPS28, RPS29, RPS3, RPS3A, RPS3AP38, RPS4X, RPS4XP16, RPS5, RPS6, RPS6KA1, RPS6KA2, RPS6KA3,
RPS6KA5, RPS6KB1, RPS6KB2, RPS6KC1, RPS6KL1, RPS6P17, RPS7, RPS8, RPS9, RPSA, RPSAP31, RPTOR, RPUSD1, RPUSD2, RRAGA, RRAGB, RRAGC, RRAGC-DT, RRAS, RRAS2, RRBP1, RREB1, RRM1, RRM2B, RRN3,
RRN3P1, RRP1, RRP12, RRP15, RRP1B, RRP7A, RRP8, RRS1, RRS1-DT, RSAD1, RSBN1, RSBN1L, RSF1, RSL1D1, RSPH1, RSPH1-DT, RSPH14, RSPH3, RSPH4A, RSPO3, RSPRY1, RSRC1, RSRC2, RSRP1, RSU1,
RTCA, RTF2, RTKN, RTKN2, RTL5, RTL6, RTL8A, RTL8B, RTN1, RTN2, RTN4, RTN4IP1, RTN4R, RTN4RL1, RTRAF, RTTN, RUBCN, RUFY1, RUFY2, RUFY3, RUMY1, RUMY2, RUMY4, RUNDC1, RUNDC3A,
RUNDC3B, RUNX2, RUNX3, RUSC1, RUSC1-AS1, RUSC2, RUSF1, RUSF1-DT, RUVBL1, RUVBL2, RWDD1, RWDD2B, RWDD3, RWDD3-DT, RWDD4, RXFP4, RXRA, RXRB, RXRG, RYK, RYR1, RYR2, S100A1, S100A10, S100A11,
S100A13, S100A2, S100A4, S100A6, S100P, S100PBP, S1PR1, S1PR5, SAAL1, SACK1B, SACK1D, SACK1G, SACK1H, SACM1L, SAE1, SAFB, SAFB2, SALL1, SALL2, SAMD10, SAMD11, SAMD12, SAMD13, SAMD14, SAMD15,
SAMD4A, SAMD4B, SAMD8, SAMHD1, SAMM50, SAMTOR, SANBR, SAP130, SAP30, SAP30-DT, SAP30BP, SAP30L, SAP30L-AS1, SAPCD2, SAR1A, SAR1B, SARAF, SARM1, SARNP, SARS1, SARS2, SART1, SART3, SASS6, SAT1,
SAT1-DT, SAT2, SATB1, SATB2, SATB2-AS1, SAV1, SAXO1, SAXO2, SAXO3, SAXO5, SAXO6, SAYSD1, SBDSP1, SBF1, SBF2, SBK2, SC5D, SCAANT1, SCAF1, SCAF11, SCAF4, SCAF8, SCAI, SCAMP1, SCAMP1-AS1,
SCAMP2, SCAMP3, SCAMP4, SCAMP5, SCAND1, SCAND3, SCAND3-AS1, SCAP, SCAPER, SCARA3, SCARB1, SCARB2, SCARNA16, SCARNA2, SCD, SCD5, SCFD1, SCFD2, SCG2, SCG3, SCGB1D2, SCIN, SCIRT, SCLT1, SCMH1,
SCMH1-DT, SCML1, SCN1B, SCN3B, SCN4B, SCN8A, SCNN1A, SCO1, SCO2, SCOC, SCP2, SCPEP1, SCRIB, SCRN3, SCUBE1, SCUBE1-AS1, SCUBE3, SCYL2, SCYL3, SDAD1, SDAD1P1, SDC1, SDC2, SDC3, SDCBP,
SDE2, SDF2, SDF2L1, SDF4, SDHA, SDHAF1, SDHAF3, SDHAF4, SDHAP3, SDHAP4, SDHB, SDHC, SDHD, SDK1, SDR39U1, SDSL, SEC11A, SEC11C, SEC13, SEC14L1, SEC14L2, SEC16A, SEC1P, SEC22A, SEC22B,
SEC22C, SEC23A, SEC23A-AS1, SEC23B, SEC23IP, SEC24A, SEC24B, SEC24C, SEC31A, SEC61A1, SEC61B, SEC62, SEC63, SECISBP2L, SEH1L, SEL1L, SEL1L2, SELENOF, SELENOH, SELENOK, SELENOM, SELENON, SELENOO, SELENOOLP, SELENOS,
SELENOT, SELENOW, SELPLG, SEM1, SEMA3A, SEMA3G, SEMA4A, SEMA4B, SEMA4C, SEMA4G, SEMA5B, SEMA6A, SEMA6C, SEMA6D, SEMA7A, SENP1, SENP2, SENP3, SENP5, SENP6, SENP8, SEPHS1, SEPTIN1, SEPTIN10, SEPTIN11,
SEPTIN2, SEPTIN5, SEPTIN7, SEPTIN7-DT, SEPTIN7P13, SEPTIN8, SEPTIN9, SEPTIN9-DT, SERBP1, SERF2, SERGEF, SERHL2, SERINC3, SERINC5, SERP1, SERPINB1, SERPINB8, SERPINE2, SERPING1, SERPINH1, SERPINI1, SERTAD1, SERTAD2, SERTAD3, SERTAD3-AS1,
SERTM1, SESN1, SESN2, SESN3, SET, SETBP1, SETBP1-DT, SETD1A, SETD2, SETD3, SETD4, SETD5, SETD9, SETDB1, SETMAR, SETX, SEZ6, SEZ6L, SEZ6L2, SF3A1, SF3A2, SF3A3, SF3B2, SF3B3, SF3B4,
SF3B5, SF3B6, SFI1, SFR1, SFSWAP, SFT2D1, SFT2D2, SFT2D3, SFXN1, SFXN2, SFXN3, SFXN4, SFXN5, SGCA, SGCB, SGF29, SGIP1, SGK1, SGK3, SGMS1, SGO1, SGO2, SGPL1, SGSM1, SGSM2,
SGSM3, SGTA, SGTB, SH2B1, SH2B2, SH2B3, SH2D3C, SH2D5, SH2D6, SH2D7, SH3BGR, SH3BGRL2, SH3BGRL3, SH3BP2, SH3BP5L, SH3D19, SH3GL1, SH3GL2, SH3GL3, SH3GLB1, SH3PXD2A, SH3PXD2B, SH3RF1, SH3RF2, SHANK1,
SHARPIN, SHB, SHBG, SHC1, SHC4, SHCBP1, SHFL, SHISA7, SHISAL2B, SHKBP1, SHLD1, SHLD2, SHLD3, SHMT1, SHMT2, SHOC2, SHOX2, SHPK, SHPRH, SHQ1, SHROOM1, SHTN1, SIAE, SIAH1, SIDT2,
SIGMAR1, SIK2, SIKE1, SIL1, SIMC1, SIN3A, SIN3B, SINHCAF, SIPA1L1, SIPA1L3, SIRAL2, SIRT1, SIRT2, SIRT3, SIRT4, SIRT5, SIRT6, SIRT7, SIVA1, SIX1, SIX2, SIX4, SIX5, SKA1, SKAP2,
SKI, SKIC2, SKIC3, SKIC8, SKIDA1, SKIL, SKOR1, SKP1, SKP2, SLAIN2, SLBP, SLC10A7, SLC11A2, SLC12A2, SLC12A2-DT, SLC12A5-AS1, SLC12A6, SLC12A7, SLC12A9, SLC15A4, SLC16A1, SLC16A10, SLC16A13, SLC16A3, SLC16A6

Factor: ZSCAN22 (zinc finger and SCAN domain containing 22)
